# ganglioside metabolic process (GO:0001573)

Organism: Homo sapiens
Source: miEAA, GO Annotations indirect mature

microRNAs (23):
- hsa-miR-192-5p
- hsa-miR-6721-5p
- hsa-miR-4768-3p
- hsa-miR-320a-3p
- hsa-miR-4722-5p
- hsa-miR-300
- hsa-miR-615-3p
- hsa-miR-6089
- hsa-miR-320e
- hsa-miR-320b
- hsa-miR-8485
- hsa-miR-215-5p
- hsa-miR-324-5p
- hsa-miR-218-1-3p
- hsa-miR-485-5p
- hsa-miR-4644
- hsa-miR-320d
- hsa-miR-7112-5p
- hsa-miR-4429
- hsa-miR-19b-3p
- hsa-miR-320c
- hsa-miR-381-3p
- hsa-miR-5092
